Organism: Sus scrofa
Source: Gene Ontology annotations
Aspect: biological process
Evidence codes: IEA electronic annotation; ISS sequence or structural similarity

Genes annotated directly (2):
- CFL1 (cofilin 1): involved in, ISS
- DYNC1H1 (dynein cytoplasmic 1 heavy chain 1): involved in, IEA

Further genes annotated to more specific terms (34):
ARHGEF2, ASPM, CCDC66, CDK5RAP2, CENPA, CLASP1, DCTN1, ENKD1, GJA1, GPSM1, GPSM2, HDAC3, HTT, INPPL1, ITGB1, KAT5, KPNB1, LLGL2, MISP, MOS, NDC80, NSFL1C, NUMA1, NUSAP1, PAFAH1B1,
PKHD1, SKA1, SKA2, SKA3, SPDL1, SPIRE1, SPIRE2, UBXN2B, ZW10

GO term: establishment of spindle localization
The directed movement of the spindle to a specific location in the cell.
Identifier: GO:0051293
Synonyms: establishment of spindle localisation; spindle positioning
Parent terms: is a microtubule cytoskeleton organization; is a establishment of localization in cell; is a spindle localization; is a establishment of organelle localization
Child terms with annotated genes: establishment of mitotic spindle localization (27); establishment of spindle orientation (28); establishment of meiotic spindle localization (7)
